alanyl-tRNA aminoacylation
Sus scrofa, Gene Ontology annotations

The process of coupling alanine to alanyl-tRNA, catalyzed by alanyl-tRNA synthetase. The alanyl-tRNA synthetase is a class-II synthetases. The activated amino acid is transferred to the 3'-OH group of an alanine accetping tRNA.

Identifier: GO:0006419
Parent terms: is a tRNA aminoacylation for protein translation
Child terms with annotated genes: mitochondrial alanyl-tRNA aminoacylation (1)
Aspect: biological process
Evidence codes: IBA biological aspect of ancestor; IEA electronic annotation

Genes annotated directly (3):
- AARS1 (alanyl-tRNA synthetase 1): involved in, IEA; IBA
- AARS2 (alanyl-tRNA synthetase 2, mitochondrial): involved in, IEA
- AARSD1 (alanyl-tRNA synthetase domain containing 1): involved in, IEA
